proteasome binding
Canis lupus familiaris, Gene Ontology annotations

Binding to a proteasome, a large multisubunit protein complex that catalyzes protein degradation.

Identifier: GO:0070628
Parent terms: is a protein-containing complex binding
Aspect: molecular function
Evidence codes: IBA biological aspect of ancestor; IEA electronic annotation

Genes annotated directly (3):
- USP14 (ubiquitin specific peptidase 14): enables, IBA; IEA
- RAD23A (RAD23 homolog A, nucleotide excision repair protein): enables, IBA; IEA
- RAD23B (RAD23 homolog B, nucleotide excision repair protein): enables, IBA; IEA

Genes annotated directly: enables, IEA (10):
ADRM1, BAG6, ECPAS, PSMD14, PSME4, PSMF1, UBAC1, UCHL5, USP13, ZFAND1
